muscle cell of A1-7 dorsal oblique muscle 4
Drosophila melanogaster, Alliance of Genome Resources curated wild-type expression

Any muscle cell (FBbt:00005074) that is part of some A1-7 dorsal oblique muscle 4 (FBbt:00058440).

Identifier: FBbt:00000612
Synonyms: A1-7 deo1 cell; A1-7 DO4 cell; muscle cell of A1-7 dorsal external oblique 1
Parent terms: is a A1-7 dorsal oblique muscle cell; is a muscle cell of dorsal oblique muscle 4; part of A1-7 dorsal oblique muscle 4

Genes expressed here (3):
- ko (knockout): (embryonic stage 15, RNA in situ) PMID:9311990; (embryonic stage 16, RNA in situ) PMID:9311990; 1 more
- kn (knot): (embryonic stage 11, immunohistochemistry) PMID:22200594; (embryonic stage 13, immunohistochemistry) PMID:10068642
- nau (nautilus): (embryonic stage 11, immunohistochemistry) PMID:22200594
